# spermatid activation defective

Organism: Caenorhabditis elegans
Source: WormBase phenotype annotations

Spermatids fail to mature into active sperm. In C. elegans round sessile spermatids mature into spermatozoa (polarized cells with a motile pseudopod), upon copulation or treatment with proteases.

Genes whose perturbation gives this phenotype (11):
- dcr-1 (Death-promoting deoxyribonuclease): (allele) WBPaper00035199
- prg-1 (Piwi-like protein 1): (allele) WBPaper00031903
- rrf-3 (RNA-directed RNA polymerase): (allele) WB:WBVar00087749
- snf-10 (Transporter): (allele) WBPaper00045386
- spe-1: (allele) WB:WBVar00089014
- spe-12 (uncharacterized protein): (allele) WBPaper00001075
- spe-4 (Presenilin spe-4): (allele) WBPaper00033007
- spe-43 (uncharacterized protein): (allele) WBPaper00053784
- spe-48 (UBA domain-containing protein): (allele) WBPaper00001075
- spe-8 (Spermatocyte protein spe-8): (allele) WBPaper00001075
- zipt-7.1 (Zinc transporter zipt-7.1): (allele) WBPaper00054685

Identifier: WBPhenotype:0000390
Parent terms: is a spermatogenesis variant
